GO term: nuclear import signal receptor activity
Species: Candida parapsilosis CDC317
Database: Gene Ontology annotations
Description: Combining with a nuclear import signal (NIS) on a cargo to be transported, to mediate transport of the cargo through the nuclear pore, from the cytoplasm to the nuclear lumen. The cargo can be either a RNA or a protein.
Identifier: GO:0061608
Parent terms: is a nucleocytoplasmic carrier activity
Aspect: molecular function
Evidence codes: IEA electronic annotation

Genes annotated directly (1):
- CPAR2_702120 (uncharacterized protein): enables, IEA
